Organism: Rattus norvegicus
Source: Gene Ontology annotations
Aspect: biological process
Evidence codes: IBA biological aspect of ancestor; IEA electronic annotation; ISO sequence orthology

Genes annotated directly (7):
- Polr1b (RNA polymerase I subunit B): involved in, IBA; ISO
- Polr1d (RNA polymerase I and III subunit D): involved in, ISO; IEA
- Polr1e (RNA polymerase I subunit E): involved in, IEA; ISO
- Polr1f (RNA polymerase I subunit F): involved in, IBA; ISO
- Polr1g (RNA polymerase I subunit G): involved in, IEA; ISO
- Polr2e (RNA polymerase II, I and III subunit E): involved in, IBA; IEA; ISO
- Polr2f (RNA polymerase II, I and III subunit F): involved in, IEA; ISO

Genes annotated directly: involved in, ISO (7):
- LOC120098305 (DNA-directed RNA polymerases I, II, and III subunit RPABC3-like)
- Polr1a (RNA polymerase I subunit A)
- Polr1c (RNA polymerase I and III subunit C)
- Polr1h (RNA polymerase I subunit H)
- Polr2h (RNA polymerase II, I and III subunit H)
- Polr2k (RNA polymerase II, I and III subunit K)
- Polr2l (RNA polymerase II, I and III subunit L)

Genes annotated directly: acts upstream of or within, ISO (5):
Ercc2, Ercc3, Ercc6, Gtf2h5, Ubtf

GO term: transcription elongation by RNA polymerase I
The extension of an RNA molecule after transcription initiation and promoter clearance at an RNA polymerase I specific promoter by the addition of ribonucleotides catalyzed by RNA polymerase I.
Identifier: GO:0006362
Synonyms: RNA elongation from Pol I promoter; transcription elongation from RNA polymerase I promoter
Parent terms: is a DNA-templated transcription elongation; part of transcription by RNA polymerase I
